Organism: Homo sapiens
Source: ChEA3 tissue library, urinary
Content: genes co-expressed with the factor in samples of this tissue

Co-expressed genes (300):
HMGXB4, XRN2, KIF2A, EIF2AK4, ZNF281, TTI1, CWC27, UPF2, FIP1L1, SMARCA5, BAZ1B, MAK16, NLN, VIRMA, RSF1, TOPORS, RNF214, ESF1, JARID2, IGF2BP2, POLR3D, CDCA7L, PPP2R2A, CCDC112, SRPK2,
BUD13, PSIP1, TGS1, TRIM36, TTF1, C18orf54, LDLRAD3, RP11-449H3.3, NUP54, EIF3A, CCDC136, USP28, ARHGEF10, UPF3B, KPNA3, SMC3, BRAP, PPP2R3C, DENND5A, DDX50, SIRT1, TRIM37, CSNK1G3, ENAH, WDHD1,
MED1, MAP4K4, RBPJ, SUPT3H, ZNF143, CBX1, THRAP3, CSTF3, RLF, MTF2, CCDC77, NUSAP1, PHF14, RBM27, PPP2R5E, NUP160, CEP170, NUFIP1, RNMT, PUS7, FBXO30, TNPO3, PPP4R3A, CTCF, WAPL,
USP32, IGF2BP3, QSER1, RTF1, HMGB2, RBL1, PWWP2A, SLC36A4, HSPA4, SRP72, NUP98, SYNCRIP, IPO7, TMEM74, CDK5RAP2, HYCC1, CEP57, NAP1L1, CKAP5, ASAP1, GPATCH8, CHD7, ZNF202, CDCA2, FXR1,
GTF3C4, MIS18BP1, NUDCD1, HAUS1, ARHGAP19, TMEM151B, BEND4, ZBED4, MSH6, BCAT1, TAF5, ADD2, COPG2, PHF13, GSPT2, ADCYAP1R1, SUPT16H, CDYL, NRDC, CCP110, GNL2, CHEK1, TFB1M, TMSB15A, TAF3,
NDE1, RB1CC1, CBL, RNF216, SMARCC1, LUZP1, UBXN7, CAVIN4, CCNJ, PRRG3, MASTL, DHX33, EIF2S2, TMEM131L, SINHCAF, HAPLN3, TPX2, MEX3C, USP13, GPR161, PLK4, GTF2F2, LEO1, MAFF, MSH2,
HEATR6, ZNF280B, POLR1F, USP42, SALL4, USP1, KATNAL1, CCKBR, KCNJ2, SP4, RP11-113I24.1, PAK1IP1, SMIM13, GPR19, GMFB, SLC2A3, SMC2, ZBTB39, SF3B2, SENP1, SIX4, NMNAT2, AGPAT5, RMI1, PPIL4,
CCNB2, GJC1, CPAP, RBM12, STYX, HSP90AB1, SRRM1, CDK8, ARHGAP11A, SMNDC1, SMCO2, RIMS3, SLF1, PCDHGA10, EED, HCN4, PDS5B, CNKSR2, NASP, CCDC34, GTPBP4, UBE2K, SDAD1, DDX10, CNTRL,
DESI2, MAP7D3, DDX46, TEX10, HOMER1, AZIN1, SIRAL1, MAP1B, ZFR, SH3PXD2B, USP14, FLVCR1, BUB1B, KIF2C, STAG2, TOP1, KDM1A, KIF5B, ZNF302, SNW1, PUM3, CDKAL1, AMMECR1, SENP2, TERF1P5,
ARL6IP6, TMEFF1, PIMREG, SEPTIN3, PTTG1, ELOVL5, PHF6, ARL13B, PRR11, QKI, TENM3, IGFBPL1, DLGAP5, PGM2L1, ZC4H2, NUDT11, CENPH, PTPN12, NUP93, RPA1, MFAP1, TYW1, SKA3, IPO5, DIMT1,
ZMYM5, MMD, POLB, GABRA5, RPL39L, GPR176, INTS13, RAB3C, PRIM1, ZFP1, SCG5, SLC39A10, CSNK2A2, NOLC1, RNF34, CNTLN, CDC5L, LINGO2, C4orf46, FSD1, AGTPBP1, GNA13, NKAIN1, SMN1, KIF15,
MPHOSPH6, UBE2D1, AC073055.2, BRD3, RABEP1, TDP1, NAA35, IWS1, NRBF2, USP37, PIP5K1A, GFPT2, CTBP2, UBLCP1, DPYSL3, NAE1, METAP2, SRGAP2D, KIF18A, MTMR2, PRTFDC1, RPL5, DBF4, INTS8, CHN1

Transcription factor: PHF20 (PHD finger protein 20)
